Disease: autosomal dominant nonsyndromic deafness 67
Species: Rattus norvegicus
Database: Rat Genome Database disease ontology annotations
Description: An autosomal dominant nonsyndromic deafness that has material basis in mutation in the OSBPL2 gene on chromosome 20q13.
Identifier: DOID:0110588
Synonyms: autosomal dominant deafness 67; AUTOSOMAL DOMINANT NONSYNDROMIC HEARING LOSS 67; DFNA67; OSBPL2-related condition
Parent terms: is a autosomal dominant nonsyndromic deafness
Evidence codes: ISO sequence orthology

Genes annotated directly (1):
- Osbpl2 (oxysterol binding protein-like 2): ISO from OMIM; ISO from ClinVar PMID:24033266
